Organism: Homo sapiens
Source: Harmonizome dataset GeneRIF Biological Term Annotations
Set type: biological term
Association: gene-biological term associations from literature-supported statements describing functions of genes
Measurement: association by literature curation

Genes (25):
CD24, TNFRSF1B, MET, WT1, AKT1, CXCR4, KRAS, PIK3CA, EGFR, CXCL12, ERBB2, TNF, TTF1, GATA3, AURKA, CD44, MCAM, SELENBP1, MUC1, BRAF, HRAS, MUC16, SELE, NAPSA, ALK

Set: micropapillary
